Organism: Mus musculus
Source: Alliance of Genome Resources curated wild-type expression
Aspect: anatomical structure

Genes expressed here (3):
- Bglap (bone gamma carboxyglutamate protein): (TS28, RNA in situ) PMID:18393307
- Bglap2 (bone gamma-carboxyglutamate protein 2): (TS28, RNA in situ) PMID:18393307
- Ibsp (integrin binding sialoprotein): (TS28, RNA in situ) PMID:21741611

Structure: hard palate bony part
Identifier: EMAPA:37444
Parent terms: part of hard palate
